# giant

Organism: Homo sapiens
Source: Harmonizome dataset GeneRIF Biological Term Annotations
Set type: biological term
Association: gene-biological term associations from literature-supported statements describing functions of genes
Measurement: association by literature curation

Genes (166):
MMP2, FLNA, BRAF, FGFR2, TGFB1, MDM2, KLF5, COL1A1, CDKN2A, KIT, CEBPB, CSF1, CD226, PDGFRA, PRKCZ, MIR126, TTN, PRKCD, RPS6KB1, OPN4, FBLN1, IDH2, CD40, NFATC1, CD14,
BAX, GLB1, CXCL5, IL10, IFNGR1, TRAF1, VIM, PDGFB, IL12RB2, TLR9, GJA1, F2R, KTN1, TLR4, IL6, PTPN22, MIR30A, IRAK1, CCNA2, HCK, NLRP1, SRC, MIF, HSPA8, TSC2,
NEFL, TP53, HK2, BID, PTPN11, MAP3K20, AURKB, MITF, PPARA, NRAS, FSTL1, MET, GAPDH, TNF, BAG3, BSG, IL18, MKI67, IGF2, TSC1, ADAM8, CLU, TRAF6, BLK, SPP1,
HERC1, TNC, MMP1, ITGB3, VWF, CASP3, USP6, CD34, TGFBR2, HLA-DRB1, DCN, CCND1, IL23R, ILF3, ESR2, VEGFC, KLRK1, OBSCN, IL17A, DCSTAMP, PIK3CA, RUNX2, CCR5, HSPD1, MAPT,
PTX3, AKT1, ANO1, PTH1R, PTHLH, CD33, DCAF8, CD24, SOS1, BCL2, MECP2, TP63, GP1BB, GAN, LUM, BANK1, MYH9, HLA-B, IGFBP4, IL32, CD40LG, MMP8, RPS6, CDH1, ICAM1,
TBCB, IL13, TWIST1, MSX1, ROCK1, DPT, MUC1, STAT4, SYNE2, C5, KLRB1, NOS2, ILF2, CSK, IFNG, IL2, MMP13, VEGFA, GATA1, SELE, IRF5, PRKCB, IL4, COL6A3, IL21,
EGFR, IDH1, MTOR, CTNNB1, MMP9, SH3BP2, TOP2A, BIRC5, TNFSF11, PTGS2, HIF1A, CASP8, CCR6, UCHL1, TNFAIP3, NOS3
